Organism: Arabidopsis thaliana
Source: Gene Ontology annotations
Aspect: molecular function
Evidence codes: IBA biological aspect of ancestor; IMP mutant phenotype

Genes annotated directly (4):
- CESA2: enables, IMP PMID:9445479; IBA
- CEV1: enables, IMP PMID:9445479; IBA
- IRX1: enables, IMP PMID:11148295; IBA
- IRX3: enables, IMP PMID:10330464; IBA

Genes annotated directly: enables, IBA (16):
CSLB04, CSLG3, CESA6, CESA10, CSLG1, CESA9, CESA1, CSLG2, CESA5, CSLB02, CSLB06, ATCSLB05, CSLB01, CSLE1, CESA4, CSLB03

Further genes annotated to more specific terms (7):
CSLD3 CSLD2 CSLD4 CSLD1 CSLD6 CSLD5 RGP1

GO term: cellulose synthase activity
Catalysis of the reaction: nucleoside-disphosphate-glucose + ((1,4)-beta-D-glucosyl)(n) = nucleoside-disphosphate + ((1,4)-beta-D-glucosyl)(n+1).
Identifier: GO:0016759
Parent terms: is a glucosyltransferase activity
Child terms with annotated genes: cellulose synthase (UDP-forming) activity (27)
